Organism: Homo sapiens
Source: Harmonizome dataset GeneSigDB Published Gene Signatures
Set type: PubMedID
Association: gene-PubMedID associations by PubMedID of publication reporting gene signature
Measurement: association by data aggregation

Genes (25):
ALPL, BGLAP, BMP1, BMP10, BMP15, BMP2, BMP3, BMP4, BMP5, BMP6, BMP7, BMP8A, BMP8B, BMPR1A, BMPR1B, BMPR2, BST1, BST2, IBSP, MEPE, OTP, POSTN, PRG2, SPP1, UBL7

Gene set: 20035976-Figure1A
Study: PMID:20035976
Link: http://genesigdb.org/genesigdb/signaturedetail.jsp?signatureId=20035976-Figure1A
